Organism: Homo sapiens
Source: Enrichr library Enrichr Users Contributed Lists 2020
Set type: gene lists contributed by users
Resource: https://maayanlab.cloud/Enrichr

Genes (128):
- AACS (acetoacetyl-CoA synthetase)
- ABCA7 (ATP binding cassette subfamily A member 7)
- ABCB1 (ATP binding cassette subfamily B member 1)
- ACAD10 (acyl-CoA dehydrogenase family member 10)
- AMOTL2 (angiomotin like 2)
- AMPH (amphiphysin)
- APC (APC regulator of Wnt signaling pathway)
- ARHGAP10 (Rho GTPase activating protein 10)
- ARMC9 (armadillo repeat containing 9)
- ASNSD1 (asparagine synthetase domain containing 1)
- BCL9L (BCL9 like)
- BSDC1 (BSD domain containing 1)
- C2CD2 (C2 calcium dependent domain containing 2)
- C9 (complement C9)
- CACNA2D1 (calcium voltage-gated channel auxiliary subunit alpha2delta 1)
- CASP3 (caspase 3)
- CCDC167 (coiled-coil domain containing 167)
- CD160 (CD160 molecule)
- CDR2 (cerebellar degeneration related protein 2)
- CEP162 (centrosomal protein 162)
- CLASRP (CLK4 associating serine/arginine rich protein)
- CLSTN1 (calsyntenin 1)
- CNNM2 (cyclin and CBS domain divalent metal cation transport mediator 2)
- CUTC (cutC copper transporter)
- CYBRD1 (cytochrome b reductase 1)
- DDA1 (DET1 and DDB1 associated 1)
- DHFR (dihydrofolate reductase)
- DHFR2 (dihydrofolate reductase 2)
- DLGAP4 (DLG associated protein 4)
- DNMT3B (DNA methyltransferase 3 beta)
- DOCK5 (dedicator of cytokinesis 5)
- DROSHA (drosha ribonuclease III)
- DST (dystonin)
- DUS1L (dihydrouridine synthase 1 like)
- EDRF1 (erythroid differentiation regulatory factor 1)
- ELFN1 (extracellular leucine rich repeat and fibronectin type III domain containing 1)
- ERICH1 (glutamate rich 1)
- EYA3 (EYA transcriptional coactivator and phosphatase 3)
- FAIM (Fas apoptotic inhibitory molecule)
- FAM193A (family with sequence similarity 193 member A)
- FPGT (fucose-1-phosphate guanylyltransferase)
- FUNDC1 (FUN14 domain containing 1)
- FXN (frataxin)
- GCFC2 (GC-rich sequence DNA-binding factor 2)
- GFER (growth factor, augmenter of liver regeneration)
- GGCT (gamma-glutamylcyclotransferase)
- GPN3 (GPN-loop GTPase 3)
- GTF2F2 (general transcription factor IIF subunit 2)
- HABP4 (hyaluronan binding protein 4)
- HNRNPD (heterogeneous nuclear ribonucleoprotein D)
- IFT122 (intraflagellar transport 122)
- INTS9 (integrator complex subunit 9)
- IRS1 (insulin receptor substrate 1)
- KRT33A (keratin 33A)
- KRT5 (keratin 5)
- L3HYPDH (trans-L-3-hydroxyproline dehydratase)
- LRIG2 (leucine rich repeats and immunoglobulin like domains 2)
- LRP8 (LDL receptor related protein 8)
- LRRC40 (leucine rich repeat containing 40)
- MAP1A (microtubule associated protein 1A)
- MBL2 (mannose binding lectin 2)
- MCRIP2 (MAPK regulated corepressor interacting protein 2)
- MIF4GD (MIF4G domain containing)
- MLLT10 (MLLT10 histone lysine methyltransferase DOT1L cofactor)
- MLLT6 (MLLT6, PHD finger containing)
- MMAA (metabolism of cobalamin associated A)
- MRPL23 (mitochondrial ribosomal protein L23)
- MRPS33 (mitochondrial ribosomal protein S33)
- MT-CO1 (mitochondrially encoded cytochrome c oxidase I)
- MYBL1 (MYB proto-oncogene like 1)
- NAP1L1 (nucleosome assembly protein 1 like 1)
- NFIB (nuclear factor I B)
- NME4 (NME/NM23 nucleoside diphosphate kinase 4)
- NOTCH1 (notch receptor 1)
- NUDT4 (nudix hydrolase 4)
- OSGEP (O-sialoglycoprotein endopeptidase)
- PACSIN1 (protein kinase C and casein kinase substrate in neurons 1)
- PALM3 (paralemmin 3)
- PCDH18 (protocadherin 18)
- PCYT2 (phosphate cytidylyltransferase 2, ethanolamine)
- PDPK1 (3-phosphoinositide dependent protein kinase 1)
- PDPK2P (3-phosphoinositide dependent protein kinase 2, pseudogene)
- PIAS1 (protein inhibitor of activated STAT 1)
- PIGH (phosphatidylinositol glycan anchor biosynthesis class H)
- PIGO (phosphatidylinositol glycan anchor biosynthesis class O)
- PIK3C2B (phosphatidylinositol-4-phosphate 3-kinase catalytic subunit type 2 beta)
- PIK3R1 (phosphoinositide-3-kinase regulatory subunit 1)
- POLR2L (RNA polymerase II, I and III subunit L)
- PPP1R14B (protein phosphatase 1 regulatory inhibitor subunit 14B)
- PSPH (phosphoserine phosphatase)
- RAD1 (RAD1 checkpoint DNA exonuclease)
- RANBP9 (RAN binding protein 9)
- RIC8A (RIC8 guanine nucleotide exchange factor A)
- RIDA (reactive intermediate imine deaminase A)
- RNF114 (ring finger protein 114)
- RNF25 (ring finger protein 25)
- RPL26 (ribosomal protein L26)
- RPL26L1 (ribosomal protein L26 like 1)
- RPP25L (ribonuclease P/MRP subunit p25 like)
- RPS27L (ribosomal protein S27 like)
- RRN3 (RNA polymerase I transcription factor RRN3)
- RRN3P2 (RRN3 pseudogene 2)
- SDF2 (stromal cell derived factor 2)
- SERF2 (small EDRK-rich factor 2)
- SKP2 (S-phase kinase associated protein 2)
- SLC39A10 (solute carrier family 39 member 10)
- SMIM13 (small integral membrane protein 13)
- SUOX (sulfite oxidase)
- TADA2B (transcriptional adaptor 2B)
- TBCB (tubulin folding cofactor B)
- TCOF1 (treacle ribosome biogenesis factor 1)
- TEX28 (testis expressed 28)
- THY1 (Thy-1 cell surface antigen)
- TJAP1 (tight junction associated protein 1)
- TM4SF1 (transmembrane 4 L six family member 1)
- TMEM186 (transmembrane protein 186)
- TONSL (tonsoku like, DNA repair protein)
- TRIM14 (tripartite motif containing 14)
- TRIM3 (tripartite motif containing 3)
- UBE2F (ubiquitin conjugating enzyme E2 F (putative))
- USH1C (USH1 protein network component harmonin)
- USP12 (ubiquitin specific peptidase 12)
- UTY (ubiquitously transcribed tetratricopeptide repeat containing, Y-linked)
- VAMP4 (vesicle associated membrane protein 4)
- WDR81 (WD repeat domain 81)
- XRCC4 (X-ray repair cross complementing 4)
- ZDHHC4 (zDHHC palmitoyltransferase 4)
- ZNF317 (zinc finger protein 317)

Gene list: iTRAQ low expression
